microRNA: mmu-miR-466n-5p
Species: Mus musculus
Database: DIANA-TarBase v9

Targets supported by HITS-CLIP (27):
- Mrps25 (mitochondrial ribosomal protein S25)
- Adamts6 (ADAM metallopeptidase with thrombospondin type 1 motif 6)
- Rab5c (RAB5C, member RAS oncogene family)
- Rnf111 (ring finger protein 111)
- Gtf2f1 (general transcription factor IIF, polypeptide 1)
- Insr (insulin receptor)
- Cenpe (centromere protein E)
- Irf4 (interferon regulatory factor 4)
- Trip12 (thyroid hormone receptor interactor 12)
- Mapk3 (mitogen-activated protein kinase 3)
- Ptch1 (patched 1)
- Krt5 (keratin 5)
- Bcl2 (B cell leukemia/lymphoma 2)
- Arl6ip1 (ADP-ribosylation factor-like 6 interacting protein 1)
- Tial1 (Tia1 cytotoxic granule-associated RNA binding protein-like 1)
- Taf4 (TATA-box binding protein associated factor 4)
- Ddx17 (DEAD box helicase 17)
- Sesn2 (sestrin 2)
- Ercc1 (excision repair cross-complementing rodent repair deficiency, complementation group 1)
- Sde2 (SDE2 telomere maintenance homolog (S. pombe))
- Glg1 (golgi apparatus protein 1)
- Syde1 (synapse defective 1, Rho GTPase, homolog 1 (C. elegans))
- Kank2 (KN motif and ankyrin repeat domains 2)
- Topbp1 (topoisomerase (DNA) II binding protein 1)
- Tgfbr2 (transforming growth factor, beta receptor II)
- Rab22a (RAB22A, member RAS oncogene family)
- U2af2 (U2 small nuclear ribonucleoprotein auxiliary factor (U2AF) 2)
